Set: Tetraspanin
Organism: Homo sapiens
Source: Harmonizome dataset InterPro Predicted Protein Domain Annotations
Set type: protein domain
Association: protein-protein domain associations by sequence similarity to domain signatures
Measurement: association by computational motif search
Link: https://www.ebi.ac.uk/interpro/entry/IPR000301

Genes (31):
- CD151 (CD151 molecule (Raph blood group))
- CD37 (CD37 molecule)
- CD53 (CD53 molecule)
- CD63 (CD63 molecule)
- CD81 (CD81 molecule)
- CD82 (CD82 molecule)
- CD9 (CD9 molecule)
- TSPAN1 (tetraspanin 1)
- TSPAN10 (tetraspanin 10)
- TSPAN11 (tetraspanin 11)
- TSPAN12 (tetraspanin 12)
- TSPAN13 (tetraspanin 13)
- TSPAN14 (tetraspanin 14)
- TSPAN15 (tetraspanin 15)
- TSPAN16 (tetraspanin 16)
- TSPAN17 (tetraspanin 17)
- TSPAN18 (tetraspanin 18)
- TSPAN19 (tetraspanin 19)
- TSPAN2 (tetraspanin 2)
- TSPAN3 (tetraspanin 3)
- TSPAN31 (tetraspanin 31)
- TSPAN32 (tetraspanin 32)
- TSPAN33 (tetraspanin 33)
- TSPAN4 (tetraspanin 4)
- TSPAN5 (tetraspanin 5)
- TSPAN6 (tetraspanin 6)
- TSPAN7 (tetraspanin 7)
- TSPAN8 (tetraspanin 8)
- TSPAN9 (tetraspanin 9)
- UPK1A (uroplakin 1A)
- UPK1B (uroplakin 1B)
